Organism: Rattus norvegicus
Source: Gene Ontology annotations
Aspect: molecular function
Evidence codes: EXP inferred from experiment; IDA direct assay; IEA electronic annotation; ISO sequence orthology; ISS sequence or structural similarity

Genes annotated directly (2):
- Cyp21a1 (cytochrome P450, family 21, subfamily a, polypeptide 1): enables, EXP PMID:9408081; ISS; IEA; ISO
- Cyp2d4 (cytochrome P450, family 2, subfamily d, polypeptide 4): enables, IDA PMID:11517168

GO term: progesterone 21-hydroxylase activity
Catalysis of the reaction: O2 + progesterone + reduced [NADPH--hemoprotein reductase] = 21-hydroxyprogesterone + H+ + H2O + oxidized [NADPH--hemoprotein reductase].
Identifier: GO:0106309
Parent terms: is a steroid 21-monooxygenase activity
